emphysema
Mus musculus, Mouse Genome Informatics, Mammalian Phenotype annotations of single-gene genotypes

an abnormal condition of the lung characterized by permanent enlargement of airspaces distal to the terminal bronchioles, accompanied by destruction of their walls and without obvious fibrosis; results in decreased respiratory function including increased air retention and reduced exchange of gases

Identifier: MP:0001958
Parent terms: is a abnormal respiratory system physiology; is a abnormal pulmonary acinus morphology

Genes whose perturbation gives this phenotype (39):
- Nisch (nischarin): Nisch<edsn>/Nisch<edsn> PMID:28806779
- Rgn (regucalcin): Rgn<tm1Aish>/Y PMID:16728709
- Hck (Hck proto-oncogene, Src family tyrosine kinase): Hck<tm1Ern>/Hck<tm1Ern> PMID:12208875
- Ltbp4 (latent transforming growth factor beta binding protein 4): Ltbp4<Gt(U3Cre)1Vmel>/Ltbp4<Gt(U3Cre)1Vmel> PMID:12904583; Ltbp4<Gt(U3Cre)1Vmel>/Ltbp4<Gt(U3Cre)1Vmel> PMID:20106877; Ltbp4<Gt(U3Cre)1Vmel>/Ltbp4<Gt(U3Cre)1Vmel> PMID:12208849; 1 more
- Lipa (lipase A, lysosomal acid type): Lipa<tm1Hodu>/Lipa<tm1Hodu> PMID:14644759
- Mus81 (MUS81 structure-specific endonuclease subunit): Mus81<tm1Esse>/Mus81<+> PMID:25255451; Mus81<tm1Esse>/Mus81<tm1Esse> PMID:25255451
- Hikeshi (heat shock protein nuclear import factor): Hikeshi<1R>/Hikeshi<1R> PMID:16157679
- Flna (filamin, alpha): Flna<tm1.2Caw>/Flna<+> PMID:17172441
- bd (bradypneic): bd/bd PMID:893991
- Npas3 (neuronal PAS domain protein 3): Npas3<tm1Mesu>/Npas3<+> PMID:19581591
- Sftpd (surfactant associated protein D): Sftpd<tm1Haw>/Sftpd<tm1Haw> PMID:15310555; Sftpd<tm1Jhf>/Sftpd<tm1Jhf> PMID:10801980
- Smpd3 (sphingomyelin phosphodiesterase 3, neutral): Smpd3<fro>/Smpd3<fro> PMID:22945695
- Wwtr1 (WW domain containing transcription regulator 1): Wwtr1<tm1Benj>/Wwtr1<tm1Benj> PMID:17636028; Wwtr1<tm1Hku>/Wwtr1<tm1Hku> PMID:18172001; Wwtr1<tm1Benj>/Wwtr1<tm1Benj>
- Sftpc (surfactant associated protein C): Sftpc<tm1Swg>/Sftpc<tm1Swg> PMID:12519727
- Csf2 (colony stimulating factor 2 (granulocyte-macrophage)): Csf2<tm1Ard>/Csf2<tm1Ard> PMID:8202532
- Pdgfra (platelet derived growth factor receptor, alpha polypeptide): Pdgfra<tm5Sor>/Pdgfra<tm5Sor> PMID:11782318
- dde: dde/dde
- Lyst (lysosomal trafficking regulator): Lyst<bg>/Lyst<bg> PMID:2806196
- Crhr1 (corticotropin releasing hormone receptor 1): Crhr1<tm1Klee>/Crhr1<tm1Klee> PMID:9655498
- Kl (klotho): Kl<kl>/Kl<kl> PMID:9363890; Kl<kl>/Kl<kl> PMID:10615062; Kl<kl>/Kl<+> PMID:10615062; 1 more
- Lrp2 (low density lipoprotein receptor-related protein 2): Lrp2<tm1Her>/Lrp2<tm1Her> PMID:8710893
- Fstl1 (follistatin-like 1): Fstl1<tm1Ajn>/Fstl1<tm1Ajn> PMID:31834999
- Pald1 (phosphatase domain containing, paladin 1): Pald1<tm1Vlcg>/Pald1<tm1Vlcg> PMID:29133847
- Bloc1s6 (biogenesis of lysosomal organelles complex-1, subunit 6, pallidin): Bloc1s6<pa>/Bloc1s6<pa> PMID:8441253
- Adgrf5 (adhesion G protein-coupled receptor F5): Adgrf5<tm1Shiro>/Adgrf5<tm1Shiro> PMID:23922714
- Fbn1 (fibrillin 1): Fbn1<Tsk>/Fbn1<+> PMID:176891; Fbn1<tm1Rmz>/Fbn1<tm1Rmz> PMID:9326947; Fbn1<tm2Rmz>/Fbn1<tm2Rmz> PMID:12598898; 2 more
- Adamts2 (ADAM metallopeptidase with thrombospondin type 1 motif 2): Adamts2<tm1Prc>/Adamts2<tm1Prc> PMID:16556917
- Dbnl (drebrin-like): Dbnl<tm1Jwnd>/Dbnl<tm1Jwnd> PMID:16601697
- Lox (lysyl oxidase): Lox<tm1Soin>/Lox<tm1Soin> PMID:16192629
- Pdgfa (platelet derived growth factor, alpha): Pdgfa<tm1Cbet>/Pdgfa<tm1Cbet> PMID:8681381
- Serpina1: Serpina1<em#Chmu>/Serpina1<em#Chmu> PMID:29453277; Serpina1<em1Chmu>/Serpina1<em1Chmu> PMID:29453277; Serpina1<em2Chmu>/Serpina1<em2Chmu> PMID:29453277; 1 more
- Efemp2 (epidermal growth factor-containing fibulin-like extracellular matrix protein 2): Efemp2<tm1Dgen>/Efemp2<tm1Dgen> PMID:16478991
- Hoxa5 (homeobox A5): Hoxa5<tm1.2Ljea>/Hoxa5<tm1.2Ljea> PMID:17417799; Hoxa5<tm1Rob>/Hoxa5<tm1Rob> PMID:17003488
- Tom1l2 (target of myb1-like 2 (chicken)): Tom1l2<Gt(XG909)Byg>/Tom1l2<+> PMID:18343975
- Itgb6 (integrin beta 6): Itgb6<tm1Des>/Itgb6<tm1Des> PMID:12634787
- Fut8 (fucosyltransferase 8): Fut8<tm1Nta>/Fut8<tm1Nta> PMID:16236725
- Hmgn5 (high-mobility group nucleosome binding domain 5): Hmgn5<tm1.2Mbus>/Hmgn5<tm1.2Mbus> PMID:23620591; Hmgn5<tm1.2Mbus>/Y PMID:23620591
- Fbln5 (fibulin 5): Fbln5<tm1Eno>/Fbln5<tm1Eno> PMID:11805834; Fbln5<tm1Krc>/Fbln5<tm1Krc> PMID:11805835
- Eln (elastin): Eln<tm1Dyl>/Eln<tm1Dyl> PMID:10970822
